Organism: Homo sapiens
Source: miEAA, NPInter mature

microRNAs (14):
hsa-miR-384, hsa-miR-876-3p, hsa-miR-10b-3p, hsa-miR-330-3p, hsa-miR-27b-3p, hsa-miR-922, hsa-miR-552-3p, hsa-miR-29a-3p, hsa-miR-145-3p, hsa-miR-2113, hsa-miR-588, hsa-miR-1227-3p, hsa-miR-3167, hsa-miR-449b-3p

microRNA set: SNX19
